GO term: developmental growth involved in morphogenesis
Species: Sus scrofa
Database: Gene Ontology annotations
Description: The increase in size or mass of an anatomical structure that contributes to the structure attaining its shape.
Identifier: GO:0060560
Synonyms: differential growth
Parent terms: is a developmental growth; part of anatomical structure morphogenesis
Child terms with annotated genes: growth involved in heart morphogenesis (3); axis elongation (4); growth plate cartilage chondrocyte growth (2); unidimensional cell growth (2); nephric duct elongation (1); collateral sprouting (3); ureteric bud elongation (2); prostate gland morphogenetic growth (1); ureteric bud invasion (1); neuron projection extension (32)
Aspect: biological process
Evidence codes: IEA electronic annotation

Genes annotated directly (1):
- SLIT2 (slit guidance ligand 2): involved in, IEA

Further genes annotated to more specific terms (44):
ULK1, FLRT3, CPNE1, IMPACT, RARG, APP, USP9X, NOTCH1, PLXNA3, SEMA3F, NRN1, SEMA5B, TMEM108, NRP2, NPR2, SSNA1, S1PR1, ULK2, CYFIP1, CDKL3, FGF1, NRN1L, SLIT3, A0A286ZKY5, LLPH,
LHX1, MESP1, PRICKLE1, SEMA5A, KIF26B, FLRT1, EFNA5, NRP1, BIN3, SLIT1, DCLK1, EDNRA, EDN2, EDN1, NKD1, SOX9, TSC22D4, C9orf72, CTNNB1
